pulmonary edema
Homo sapiens, Rat Genome Database disease ontology annotations

A respiratory failure that is characterized by the accumulation of fluid in the lung tissues causing disturbance of the gas exchange that may lead to respiratory failure.

Identifier: DOID:11396
Synonyms: Pulmonary Edemas; Wet Lung; Wet Lungs
Parent terms: is a respiratory failure
Child terms with annotated genes: Paraquat Lung (4); Pulmonary Edema of Mountaineers (7)
Evidence codes: EXP inferred from experiment; IAGP association of genotype and phenotype; IDA direct assay; IEP expression pattern; ISO sequence orthology

Genes annotated directly (31):
- ADA (adenosine deaminase): ISO PMID:20228181
- ADIPOQ (adiponectin, C1Q and collagen domain containing): EXP from CTD PMID:25945502
- ADORA2A (adenosine A2a receptor): ISO PMID:19909990
- ADRB2 (adrenoceptor beta 2): IAGP PMID:20546540; ISO PMID:18987456
- AGT (angiotensinogen): IAGP PMID:21393362
- ALOX5 (arachidonate 5-lipoxygenase): ISO PMID:8111595
- CAT (catalase): EXP from CTD PMID:15612528
- CCL2 (C-C motif chemokine ligand 2): ISO PMID:18555988
- CRELD1 (CRELD disulfide isomerase 1): IAGP from ClinVar PMID:25741868
- GHRH (growth hormone releasing hormone): EXP from CTD PMID:22308467
- HMBS (hydroxymethylbilane synthase): IAGP from ClinVar PMID:11013452
- HSPA12B (heat shock protein family A (Hsp70) member 12B): EXP from CTD PMID:38901789
- IL13 (interleukin 13): IDA PMID:15635619
- IL17A (interleukin 17A): EXP from CTD PMID:28600744
- IL18 (interleukin 18): ISO PMID:19394645
- IL1B (interleukin 1 beta): ISO PMID:19875734
- IL33 (interleukin 33): IEP PMID:26437894
- MAPK14 (mitogen-activated protein kinase 14): EXP from CTD PMID:39142713
- MIF (macrophage migration inhibitory factor): ISO PMID:17277045
- NLRP3 (NLR family pyrin domain containing 3): EXP from CTD PMID:33012731
- NOS2 (nitric oxide synthase 2): ISO PMID:14767587; ISO PMID:16256382
- NOS3 (nitric oxide synthase 3): EXP from CTD PMID:16844920; ISO PMID:14767587
- PARP1 (poly(ADP-ribose) polymerase 1): EXP from CTD PMID:11818323
- SFTPA1 (surfactant protein A1): susceptibility, IAGP PMID:16162765
- SGMS1 (sphingomyelin synthase 1): ISO PMID:12353928
- SPOP (speckle type BTB/POZ protein): IAGP from ClinVar PMID:25741868
- TACR1 (tachykinin receptor 1): ISO PMID:19633070
- TGFA (transforming growth factor alpha): EXP from CTD PMID:11919079
- TLR4 (toll like receptor 4): ISO PMID:19376887
- TNF (tumor necrosis factor): EXP from CTD PMID:21188088; IEP PMID:9628235
- VEGFA (vascular endothelial growth factor A): ISO PMID:16793871

Further genes annotated to more specific terms (11):
CCN4, DNM1L, FIS1, GUCY1A1, HMOX1, HSPA1A, HSPA1B, MFN2, SKIL, SMAD7, TGFB1
